Transcription factor: ZNF470 (zinc finger protein 470)
Species: Homo sapiens
Database: ChEA3 tissue library, retina
Content: genes co-expressed with the factor in samples of this tissue

Co-expressed genes (300):
DNAH9, CDKL5, CFAP221, TCEANC, ALDH2, MCF2L2, ZNF568, FUT3, CCDC148, NAPG, CSMD1, EFCAB6, ZNF44, NEGR1, ZNF333, TBC1D32, SPEF2, DNAAF4, SLC4A1AP, DNAI4, KSR2, HYDIN, ZNF480, TEX9, SBSPON,
AMN1, TRGV9, CLDN5, ELMO1, MATN1, LRRC57, CHURC1, CALB1, DNAH6, PKD1L1, TTC39B, GLDN, RP13-726E6.2, ABCA13, AGBL4, STK3, DNAL1, WDR31, GABRB2, FLACC1, IGF1, RGPD3, RNFT2, IGFL4, COL28A1,
ABHD12B, FLT1, ATP1A4, RP11-515E23.1, SLC9C2, EVA1C, LRTOMT, ADAMTS4, NELL1, MX1, MDH1B, TLCD2, ABCA9, ZNF585B, CDKL3, ADCY2, RGS1, NDP, ZNF780A, LYRM7, SLC35F4, WHAMMP2, VWA7, CAPS2, THUMPD1,
ZNF365, DMAC2L, GIMAP5, KPNA5, EFCAB12, SCD5, GABRA4, FCGR2B, WHAMMP3, RP11-468O2.1, ZNF829, CACNB4, KCNJ5, CPM, PTH2R, SEL1L2, SEC14L6, DACT3, WDR93, CYP17A1, NME7, TARDBPP2, FGR, POFUT3, CHST9,
STK33, ASTN2, C12orf76, ATP9B, TNIP3, ZNF385C, SULT1C5P, XKR9, SLC7A14, IRAG2, TAT, ZNF429, MTND5P9, LGI1, TLR7, HLA-DPB1, FTO, LASP1NB, GABPB2, BLOC1S6, RCSD1, ACAP1, ASGR1, WDPCP, MUC17,
SLC13A5, MTND5P35, MTND5P13, CYP46A1, MTND5P27, BORCS8, KASH5, FAM228B, PKHD1, CSN2, MYOM3, HRG, TRPM6, CYP4F11, KIF6, TMEM45A, ABCA6, MTO1, KCNC4, ANKRD26P1, AK9, CSTPP1, MIPOL1, C12orf60, MTND5P24,
GLB1L3, DIPK2B, ACYP2, RIC3, PCSK5, SLC2A5, LALBA, RP11-111M22.2, SFTPB, ATXN3, GLRA3, RPS6KA5, SSX2, FGGY, CFAP251, CLEC9A, ZNF506, MTND6P14, RP11-814E24.1, HNRNPCP9, SPATA31D5P, MTCO1P11, KLHL6, CFAP54, AC007875.2,
VCF2, HTN3, GRM7, ORC4, UNC80, LILRB4, GRIN2B, CFAP61, PACRGL, OR4A14P, SKINT1L, C13orf42, ZNF37A, GABRP, RDH16, SFXN5, EIF4E, RP11-249L12.1, HERC2P3, BDH1, TBC1D8B, TESPA1, NAALADL2, IQCK, UTS2B,
HTN1, MAB21L3, MTND1P20, IYD, UMOD, AL138479.3, TMCO5B, KCNE4, KIR2DL3, ZNF774, TRAPPC2, TRIM69, CHIAP2, OR56B1, CYP4A11, ADGRF2P, TCAF2, AC008072.1, TMCO5A, GYG2P1, CNBD2, CCDC30, PDE1B, SPTA1, TG,
ANXA13, EGR3, CCDC32, FCRL5, CASP10, FRK, GADL1, PLCXD3, RNASE13, MPV17L, TTC34, OR9I3P, SLC27A5, MAS1, OR2T27, OR52Z1, ZNF493, PRDM7, ALOX12P2, CYP2B6, RP11-846F4.6, RP11-460G11.2, PDCD6IPP2, SULT2A1, LILRA1,
FBXO15, RP11-749H20.3, IQCF3, CCL4, ADAM32, ZNF571, AL356289.1, OLR1, RBMY2FP, PGBD4, PPM1K, OR7E94P, REL, MEI1, SACK1F, MTND4P8, SLFN12L, NTRK3, AKR1B15, BMS1P17, ARHGAP15, ZNF585A, RP11-526A4.1, MTND5P32, CACNA1A,
DNAH8, CTD-2311M21.2, PCBD2, CDH26, RP11-1217F2.17, TRAF3IP3, METTL25, AC008565.1, MZB1, OR4D9, UPB1, CA5A, APOL4, MTND6P19, LPA, ACADSB, HHLA1, CCDC171, SLC11A2, RP11-536C10.3, TPRXL, GBP4, SLC22A2, SPN, CNR2
